Set: PMC2292640__F1
Species: Homo sapiens
Database: Harmonizome dataset PFOCR Pathway Figure Associations 2024
Description: SARS CORONAVIRUS AND INNATE IMMUNITY (Pathway Figure Optical Character Recognition, )
Study: PMC2292640
Link: https://pfocr.wikipathways.org/figures/PMC2292640__F1.html
Set type: pathway
Association: protein-pathway associations extracted from figures in published literature
Measurement: association by literature curation

Genes (12):
- ACE2 (angiotensin converting enzyme 2)
- IFNAR1 (interferon alpha and beta receptor subunit 1)
- IFNAR2 (interferon alpha and beta receptor subunit 2)
- IRF3 (interferon regulatory factor 3)
- IRF9 (interferon regulatory factor 9)
- MAVS (mitochondrial antiviral signaling protein)
- RIGI (RNA sensor RIG-I)
- STAT1 (signal transducer and activator of transcription 1)
- STAT2 (signal transducer and activator of transcription 2)
- TLR3 (toll like receptor 3)
- TRAF3 (TNF receptor associated factor 3)
- TYK2 (tyrosine kinase 2)
